Term: bile
Species: Homo sapiens
Database: TISSUES (Jensen lab), knowledge channel; confidence from 1 to 5
Description: A fluid secreted by the liver and poured into the small intestine via the bile ducts. Important constituents are conjugated bile salts, cholesterol, phospholipid, bilirubin diglucuronide, and electrolytes. Bile is alkaline due to its bicarbonate content, is golden brown to greenish yellow in color, and has a bitter taste. Bile secreted by the liver is concentrated in the gallbladder.
Identifier: BTO:0000121
Parent terms: is a digestive juice
Aspect: BrendaTissueOBO

Genes annotated directly: confidence 4, UniProtKB-RC (19):
- VNN1 (vanin 1)
- ORM2 (orosomucoid 2)
- JCHAIN (joining chain of multimeric IgA and IgM)
- SERPINC1 (serpin family C member 1)
- ANPEP (alanyl aminopeptidase, membrane)
- TF (transferrin)
- ACE2 (angiotensin converting enzyme 2)
- SERPINA1 (serpin family A member 1)
- HPX (hemopexin)
- LGALS3BP (galectin 3 binding protein)
- ORM1 (orosomucoid 1)
- CP (ceruloplasmin)
- GGT1 (gamma-glutamyltransferase 1)
- FCGBP (Fc gamma binding protein)
- LCN2 (lipocalin 2)
- ADGRG6 (adhesion G protein-coupled receptor G6)
- APOH (apolipoprotein H)
- AZGP1 (alpha-2-glycoprotein 1, zinc-binding)
- PIGR (polymeric immunoglobulin receptor)
